peroxisome biogenesis disorder 13A
Rattus norvegicus, Alliance of Genome Resources disease annotations

A Zellweger syndrome that has material basis in homozygous mutation in the PEX14 gene on chromosome 1p36.

Identifier: DOID:0080487
Synonyms: PBD13A; peroxisome biogenesis disorder 13A (Zellweger); PEX14-RELATED CONDITION
Parent terms: is a peroxisomal biogenesis disorder; is a Zellweger syndrome
Evidence codes: IEA electronic annotation

Associated genes (1):
- Pex14 (peroxisomal biogenesis factor 14): implicated via orthology, IEA based on PEX14 (Hsa), Pex14 (Dme)
